Set: exfoliation syndrome
Species: Homo sapiens
Database: Harmonizome dataset DISEASES Text-mining Gene-Disease Association Evidence Scores
Description: OMIM mapping confirmed by DO. [SN]. (Human Disease Ontology, DOID_13641)
Set type: disease
Association: gene-disease associations from automated text-mining of biomedical literature
Measurement: association by text-mining

Genes (89):
LOXL1, PEX19, CCDC167, TBC1D21, FBN1, LYST, TMEM9, CNTNAP2, LOX, MGST1, STMN4, LTBP1, B3GAT1, CTNNBL1, FBLN2, EFEMP2, LTBP3, LTBP2, CLPTM1, MTHFD1, WDR36, MFAP2, EHD1, TIMP2, MYOC,
GCNT4, MTHFR, GGT2P, PHGDH, ELN, TGFB2, KLK15, OPTN, USE1, GCNT1, ALDH1A1, SEBOX, SDC3, TYRP1, PALM2AKAP2, TIMP1, CCN2, MMP2, MT-ATP8, GCNT2, LOXL2, PADI2, TGFB1, GGT1, SIX6,
VCAN, MMP1, OPA3, DSC2, MGAT4C, GPNMB, SZRD1, GSTT4, GSTT1, CLU, TIMP4, HPN, SLC18A3, SIX1, MMP9, APOE, SOD2, NID1, FRZB, EDN1, UBE2B, MTRR, LAMA3, CAT, IL31RA,
ADRA1D, FN1, GHRL, NFIC, NFIX, HPGDS, GSTM1, EEF2, CELA1, GLS, ALB, CELA3B, UBE2A, MMP3
